Organism: Candidozyma auris
Source: Gene Ontology annotations
Aspect: molecular function
Evidence codes: IEA electronic annotation

Genes annotated directly: enables, IEA (4):
B9J08_001660, B9J08_002774, CJI97_001650, CJI97_002829

Further genes annotated to more specific terms (4):
B9J08_002089, B9J08_004263, B9J08_004666, B9J08_005061

GO term: primary methylamine oxidase activity
Catalysis of the reaction: a primary methyl amine + H2O + O2 = an aldehyde + H2O2 + NH4+.
Identifier: GO:0008131
Synonyms: primary-amine:oxygen oxidoreductase (deaminating) activity
Parent terms: is a monoamine oxidase activity
Child terms with annotated genes: D-amino-acid oxidase activity (4)
